arthritis
Homo sapiens, Harmonizome dataset DISEASES Experimental Gene-Disease Association Evidence Scores

Arthritis (from Greek arthro-, joint + -itis, inflammation; plural: arthritides) is a form of joint disorder that involves inflammation of one or more joints. (Experimental Factor Ontology, EFO_0005856)

Set type: disease
Association: gene-disease associations by integrating evidence from experimental studies
Measurement: genetic association by data aggregation from genome-wide association and other genetic association studies

Genes (376):
SLC2A9 ABCG2 HLA-DRB1 NOTCH4 HLA-DQA1 PRRC2A CFB BRD2 HLA-DOB TNXB LY6G6F ABHD16A PDZK1 HLA-C HSPA1L SLC17A3 PRRT1 SLC44A4 SLC22A11 ATF6B INHBC TRIM26 PBX2 RNF5 SKIC2
TRIM46 KRTCAP2 EHMT2 WHR1 ARID5B MICA MAP4K2 HNF4G HLF A1CF AIF1 SFMBT1 TRIM31 ATAT1 VEGFA NFKBIE TRIM40 PSMB9 C6orf47 PSORS1C1 IGF1R NEU1 ZNF99 ZFP57 AFF3
POU5F1 PLD4 MICB HLA-DPA1 SLC17A1 MUC21 IP6K3 HLA-E UBE2Q2 OVOL1 TRIM15 HLA-A BAZ1B PPP1R11 PSMB8 ANXA3 PUS10 LY6G5C MUCL3 ATXN2 ANKRD55 RPP21 DOT1L IL2RA CCR6
R3HDM2 POLR1H TMEM171 NRXN2 TNPO3 SF1 HLA-DOA HLA-DPB1 DHX16 C6orf15 HLA-B CSF2 HLA-G BAG6 NFKBIL1 SPATA31F1 BCL2L15 SPRED2 PDE2A REL CCSER2 NFAT5 RREB1 MLN GCKR
SGK1 HLA-DPB2 HSD17B8 ITPR3 SLC22A12 ABCF1 ZNF518B CD40 PRKAG2 AIRE RTKN2 GNL3 GPANK1 CARMIL1 B3GNT1 ATP8A1 BCAS3 STC1 CTLA4 SLC16A9 IER3 LRRC18 WDFY4 PTPN2 PHF19
UQCC2 SEC24B PADI4 ORC4 OCA2 MCF2L CCL27 TNF CD83 KIFC1 MLXIP BAZ1A CCL21 PTPN22 PSMA4 MACIR CNTFR NFIA FAM107A C5 ZKSCAN4 SPSB1 DUS4L CDSN DOK6
HNF1A ZSCAN26 RIPOR2 MCTP1 NKAPL COG5 KIF5A PPP1R10 PYGM RAB14 PPM1H INSR TIMMDC1 BATF RIT2 CERS2 CDH12 GALNT18 MMEL1 ENOX1 COL11A2 JMJD1C TRAF1 TRPS1 CCNG2
NRXN1 CLSTN2 ADPGK OR2H1 SLC7A1 QRICH2 MDGA2 GNL1 APOM LTA CPXM1 REEP3 MAS1L SLC6A11 ZNF175 LOC401324 CTIF PGBD1 ASB15 AGPAT5 RPS18 GDAP1 PRKCH OLIG3 PHACTR3
PDS5A B4GALT1 RNASET2 PAPOLA GRHL2 STXBP6 ZSCAN9 N4BP1 OTUD7A SUPT3H ETFA BCOR FGF5 FRK CLDN24 FAM169BP PCDH15 FADS2 PAX5 ETS1 ISG20 FADS1 NTN1 FGFR2 RCHY1
MLLT3 CYP4F22 ZPBP2 IL6R PJA2 OR13C8 PRICKLE1 BICD1 IL11RA DDHD1 PCM1 CEP128 CRIP3 ZNF165 GABARAPL3 CDH6 DDX39B SLC30A10 SLC22A7 RBM38 VTCN1 GRIN2A HRH2 MC4R SMIM21
USP2 GCH1 CTNNA3 STAT4 SLC10A2 CEP43 PRKN MGAT5 PDE3A LOC399716 SLC30A1 TBX5 LONRF2 RPLP1 TRIM27 ZKSCAN8 CD247 ARHGEF3 NRG3 TNFAIP3 IL2RB BMPR2 ARID1B EGR2 TAPBP
DAXX SHF TMEM121 TMPO KLF7 DCLRE1C OR2B6 CNTNAP4 MAP2K6 GAD1 PLA2G4A KCNJ3 LEMD2 SLCO1C1 CACNG4 OLFML3 KCNMB2 PRKCB FTO CDK6 DNAI1 DAB2 UNC5C OR5V1 UHRF2
LACC1 MYO18B UBASH3A MAGI3 SIGLEC6 TENM2 WDR1 MRPS31 BLTP1 TAGAP RBFOX2 ZBTB38 METTL6 ENHO VSTM4 BTN3A3 BLK GSN SLC48A1 HMG20A SH2B3 DSCAM TUT7 GPX3 SALL3
PPP1R18 SLC71A2 PAPOLG ALPL FOXO1 TRHDE NCALD SULT1C3 ADGRA1 ZMYM4 GALC HSPA14 SFTA2 NRM PARD3B ATE1 EMILIN2 PTPRJ TNR ZDBF2 EIF4E3 ARHGAP26 HSP90AA6P SLC17A8 AHR
NYAP2 CDNF HLA-DMA BTN2A1 ERBB4 DACH1 SHKBP1 MMP16 PTMAP5 ABT1 C9orf152 CELF2 RASSF8 YTHDC2 NPAT TNFRSF11B PRSS16 DEPDC5 FAM135B RSBN1 PHTF1 PADI2 HLA-DQA2 CALCOCO1 CD2
TMEM135
